Disease: spinocerebellar ataxia 37
Species: Homo sapiens
Database: Rat Genome Database disease ontology annotations
Description: An autosomal dominant cerebellar ataxia that is characterized by progressive ataxia and dysarthria, presenting in mid-adulthood, and has material basis in mutation to the DAB1 gene.
Identifier: DOID:0050984
Synonyms: SCA37; spinocerebellar ataxia type 37
Parent terms: is a autosomal dominant cerebellar ataxia
Evidence codes: IAGP association of genotype and phenotype

Genes annotated directly (1):
- DAB1 (DAB adaptor protein 1): IAGP from ClinVar; IAGP from OMIM; IAGP from ClinVar PMID:25741868; 1 more
